tRNA (guanine-N7-)-methyltransferase activity (GO:0008176)
Homo sapiens, miEAA, GO Annotations indirect mature

microRNAs (26):
hsa-miR-1193, hsa-miR-1277-3p, hsa-miR-136-5p, hsa-miR-1470, hsa-miR-204-3p, hsa-miR-2392, hsa-miR-3153, hsa-miR-3154, hsa-miR-3529-5p, hsa-miR-3605-5p, hsa-miR-379-5p, hsa-miR-3910, hsa-miR-4298, hsa-miR-4451, hsa-miR-4646-5p, hsa-miR-4650-3p, hsa-miR-4667-3p, hsa-miR-4668-5p, hsa-miR-5004-5p, hsa-miR-605-3p, hsa-miR-642a-5p, hsa-miR-6733-5p, hsa-miR-6739-5p, hsa-miR-6875-3p, hsa-miR-6894-5p,
hsa-miR-885-5p
